# mmu-miR-801 (U11 small nuclear RNA)

Organism: Mus musculus
Source: RegNetwork

Targets (5):
- Akap9 (A kinase anchor protein 9)
- Ddx3x (DEAD box helicase 3, X-linked)
- Gata6 (GATA binding protein 6)
- Pak3 (p21 (RAC1) activated kinase 3)
- Slc46a3 (solute carrier family 46, member 3)
